GO term: neurotrophin signaling pathway
Species: Mus musculus
Database: Gene Ontology annotations
Description: The series of molecular signals initiated by neurotrophin binding to its receptor on the surface of a target cell, and ending with the regulation of a downstream cellular process, e.g. transcription. Neurotrophins are a family of secreted growth factors that induce the survival, development, and function of neurons.
Identifier: GO:0038179
Synonyms: neurotrophin receptor signaling pathway
Parent terms: is a cell surface receptor signaling pathway; part of cellular response to growth factor stimulus
Child terms with annotated genes: nerve growth factor signaling pathway (14); neurotrophin TRK receptor signaling pathway (17)
Aspect: biological process
Evidence codes: IEA electronic annotation; IMP mutant phenotype

Genes annotated directly (4):
- Cd2ap (CD2-associated protein): acts upstream of or within, IMP PMID:27076424
- Ntrk2 (neurotrophic tyrosine kinase, receptor, type 2): involved in, IEA
- Ntrk3 (neurotrophic tyrosine kinase, receptor, type 3): involved in, IEA
- Gfra1 (glial cell line derived neurotrophic factor family receptor alpha 1): involved in, IEA

Further genes annotated to more specific terms (26):
Coro1a, Bex1, Bdnf, Ntrk1, Akt1s1, Ntf5, Ndn, Hap1, Magi2, Src, Ptpn11, Lmtk2, Raf1, Ddit4, Zfyve27, Ntf3, Sort1, Sos1, Ngf, Bcar1, Rapgef1, Kidins220, Rapgef2, Rap1a, Shoc2,
Casp3
